# BCOR complex

Organism: Rattus norvegicus
Source: Gene Ontology annotations
Aspect: cellular component
Evidence codes: ISO sequence orthology

A protein-containing complex that monoubiquitinates histone H2A on K119, thus it facilitates the maintenance of the transcriptionally repressive state of some genes, such as BCL6. It consists of the corepressor BCOR or BCORL1, a Polycomb group (PcG) and a SCF ubiquitin ligase subcomplexes. In mammals, the core subunits of the complex include the PcG and PcG-associated proteins NSPC1, RING1, RNF2, and RYBP and the components of the SCF ubiquitin ligase, SKP1, and FBXL10.

Genes annotated directly (1):
- Bcor (BCL6 co-repressor): part of, ISO

Identifier: GO:0140261
Synonyms: BCL6 corepressor (BCOR) complex; BCOR/BCORL1 complex; non-canonical BCOR-PRC1.1 complex; non-canonical PRC1-BCOR complex; PRC1.1 complex
Parent terms: is a nuclear ubiquitin ligase complex
